Organism: Xenopus tropicalis
Source: Alliance of Genome Resources disease annotations
Evidence codes: IEA electronic annotation

Associated genes (1):
- fars2 (phenylalanyl-tRNA synthetase 2, mitochondrial): implicated via orthology, IEA based on FARS2 (Hsa), PheRS-m (Dme)

Disease: hereditary spastic paraplegia 77
A hereditary spastic paraplegia that has material basis in mutation in the FARS2 gene on chromosome 6p25.
Identifier: DOID:0110822
Synonyms: autosomal recessive spastic paraplegia 77; SPG77
Parent terms: is a autosomal recessive disease; is a hereditary spastic paraplegia
